Organism: Dictyostelium discoideum
Source: Gene Ontology annotations (part 1 of 2)
Aspect: molecular function
Further genes annotated only to more specific terms: 583
Evidence codes: IPI physical interaction

Genes annotated directly (406):
- abcB4 (ABC transporter B family protein): enables, IPI with cadA (occurs in plasma membrane) PMID:24426151
- abiA: enables, IPI with scrA PMID:17314411; IPI with scrA PMID:18261908; IPI with hspc300 PMID:21701600; IPI with vasP PMID:28889942
- abnB: enables, IPI with corA PMID:32098122
- abnC: enables, IPI with corA PMID:32098122
- abpA: enables, IPI with talA PMID:41353402
- abpC: enables, IPI with UniProtKB:Q556T3 PMID:15383615; IPI with gnrA PMID:16735078; IPI with gapA PMID:21085675; IPI with rac1A PMID:21085675; 3 more
- abpE-1: enables, IPI with dymA PMID:20200225; IPI with pakB PMID:23699396
- abpE-2: enables, IPI with dymA PMID:20200225; IPI with pakB PMID:23699396
- acpA: enables, IPI with carmil PMID:11425877; IPI with zizB PMID:22366457; IPI with DDB_G0276221 PMID:23369714
- acpB: enables, IPI with zizB PMID:22366457; IPI with gacW PMID:35583107
- act1: enables, IPI with cbpC PMID:15843041; IPI with UniProtKB:P06396 PMID:18689676; IPI with UniProtKB:P07737 PMID:18689676
- act11: enables, IPI with cbpC PMID:15843041; IPI with UniProtKB:P06396 PMID:18689676; IPI with UniProtKB:P07737 PMID:18689676
- act12: enables, IPI with cbpC PMID:15843041; IPI with UniProtKB:P06396 PMID:18689676; IPI with UniProtKB:P07737 PMID:18689676
- act13: enables, IPI with cbpC PMID:15843041; IPI with UniProtKB:P06396 PMID:18689676; IPI with UniProtKB:P07737 PMID:18689676
- act14: enables, IPI with cbpC PMID:15843041; IPI with UniProtKB:P06396 PMID:18689676; IPI with UniProtKB:P07737 PMID:18689676
- act15 (hypothetical protein): enables, IPI with cbpC PMID:15843041; IPI with UniProtKB:P06396 PMID:18689676; IPI with UniProtKB:P07737 PMID:18689676
- act16: enables, IPI with cbpC PMID:15843041; IPI with UniProtKB:P06396 PMID:18689676; IPI with UniProtKB:P07737 PMID:18689676
- act19: enables, IPI with cbpC PMID:15843041; IPI with UniProtKB:P06396 PMID:18689676; IPI with UniProtKB:P07737 PMID:18689676
- act2: enables, IPI with cbpC PMID:15843041; IPI with UniProtKB:P06396 PMID:18689676; IPI with UniProtKB:P07737 PMID:18689676
- act20 (hypothetical protein): enables, IPI with cbpC PMID:15843041; IPI with UniProtKB:P06396 PMID:18689676; IPI with UniProtKB:P07737 PMID:18689676
- act21: enables, IPI with cbpC PMID:15843041; IPI with UniProtKB:P06396 PMID:18689676; IPI with UniProtKB:P07737 PMID:18689676
- act4: enables, IPI with cbpC PMID:15843041; IPI with UniProtKB:P06396 PMID:18689676; IPI with UniProtKB:P07737 PMID:18689676
- act5: enables, IPI with cbpC PMID:15843041; IPI with UniProtKB:P06396 PMID:18689676; IPI with UniProtKB:P07737 PMID:18689676
- act6: enables, IPI with cbpC PMID:15843041; IPI with UniProtKB:P06396 PMID:18689676; IPI with UniProtKB:P07737 PMID:18689676
- act7: enables, IPI with cbpC PMID:15843041; IPI with UniProtKB:P06396 PMID:18689676; IPI with UniProtKB:P07737 PMID:18689676
- act8: enables, IPI with cbpC PMID:15843041; IPI with UniProtKB:P06396 PMID:18689676; IPI with UniProtKB:P07737 PMID:18689676
- act9: enables, IPI with cbpC PMID:15843041; IPI with UniProtKB:P06396 PMID:18689676; IPI with UniProtKB:P07737 PMID:18689676
- adcA: enables, IPI with arfA PMID:21179207
- adcB: enables, IPI with adcC PMID:30209138
- adcC: enables, IPI with UniProtKB:P13773 (part of adenylate cyclase-activating G protein-coupled cAMP receptor signaling pathway) PMID:25143405; IPI with erkB PMID:25143405; IPI with adcB PMID:30209138
- adrm1-1: enables, IPI with phg2 PMID:16987957
- adrm1-2: enables, IPI with phg2 PMID:16987957
- agtA: enables, IPI with fpaA, UniProtKB:Q557E4 PMID:24550398
- ancA (ADP/ATP translocase): enables, IPI with syn7A PMID:12175335
- ap1b1: enables, IPI with apm2 PMID:22050483; IPI with apm1 PMID:22050483; IPI with UniProtKB:Q86KI1 PMID:22992464
- ap1g1: enables, IPI with rhgA PMID:16478785
- ap2a1-1: enables, IPI with apm2 PMID:22992464; IPI with ap2s1 PMID:22992464; IPI with DDB_G0287325 PMID:22992464; IPI with ap1b1 PMID:22992464
- ap2a1-2: enables, IPI with apm2 PMID:22992464; IPI with ap2s1 PMID:22992464; IPI with DDB_G0287325 PMID:22992464; IPI with ap1b1 PMID:22992464
- ap2s1: enables, IPI with UniProtKB:Q86KI1 PMID:22992464
- apm1: enables, IPI with ap1b1 PMID:22050483
- apm2: enables, IPI with ap1b1 PMID:22050483; IPI with UniProtKB:Q86KI1 PMID:22992464
- apm3: enables, IPI with arfA PMID:18634783; IPI with chcA PMID:18634783; IPI with clc PMID:18634783
- aprA: enables, IPI with cfaD PMID:18611962; IPI with grlH PMID:29440579
- arcA: enables, IPI with zizB PMID:22366457
- arcB: enables, IPI with zizB PMID:22366457
- arfA: enables, IPI with apm3 PMID:18634783; IPI with adcA PMID:21179207
- argB: enables, IPI with fttB PMID:32818671
- arkA: enables, IPI with rasB PMID:14597204; IPI with fttB PMID:14597204
- arpC: enables, IPI with carmil PMID:11425877
- atg1: enables, IPI with UniProtKB:Q556J0 PMID:26246495; IPI with DDB_G0269162 PMID:26246495; IPI with snfA PMID:31680241
- atg12: enables, IPI with atg7 PMID:26246495
- atg4-1: enables, IPI with atg8 PMID:26246495
- atg4-2: enables, IPI with atg8 PMID:26246495
- atg5: enables, IPI with tipD PMID:26246495
- atg7: enables, IPI with atg12 PMID:26246495; IPI with atg8 PMID:26246495
- atg8: enables, IPI with crtA PMID:26246495; IPI with cnrK PMID:26246495; IPI with DDB_G0289357 PMID:26246495; IPI with DDB_G0286393 PMID:26246495; 4 more
- aurK: enables, IPI with icpA PMID:16339076; IPI with icpA (occurs in chromosome, centromeric region) PMID:18326585
- cadA (calcium-dependent cell adhesion molecule-1): enables, IPI with calA PMID:23441816; IPI with abcB4 (occurs in plasma membrane) PMID:24426151
- calA: enables, IPI with numA PMID:11919178; IPI with dwwA PMID:14595117; IPI with numA PMID:15896312; IPI with cyrA PMID:21402150; 8 more
- calB: enables, IPI with myoI PMID:40043952
- canA: enables, IPI with cnbA PMID:11352578
- cap: enables, IPI with UniProtKB:P54641 PMID:16138906; IPI with vatA PMID:16138906; IPI with vatH PMID:16138906; IPI with DDB_G0293544 PMID:19692569
- carA-1: enables, IPI with adcC (part of adenylate cyclase-activating G protein-coupled cAMP receptor signaling pathway) PMID:25143405
- carA-2: enables, IPI with adcC (part of adenylate cyclase-activating G protein-coupled cAMP receptor signaling pathway) PMID:25143405
- carC: enables, IPI with CSN5 PMID:16781008
- carmil: enables, IPI with acpA PMID:11425877; IPI with myoB PMID:11425877; IPI with myoC PMID:11425877; IPI with arpC PMID:11425877
- CBP2: enables, IPI with nxnA PMID:16762449
- cbpA: enables, IPI with cbpD1 PMID:10771103; IPI with vilB PMID:10896781
- cbpC: enables, IPI with UniProtKB:P07830 PMID:15843041
- cbpD1: enables, IPI with cbpA PMID:10771103; IPI with cbpD1 PMID:10771103; IPI with numA PMID:15325281
- cdk1: enables, IPI with UniProtKB:P08463 PMID:10102987
- cdk5: enables, IPI with psaA PMID:21766205; IPI with calA, psaA (occurs in nucleus) PMID:23063531
- cfaD: enables, IPI with aprA PMID:18611962
- chcA: enables, IPI with ap1g1 PMID:12802059; IPI with apm3 PMID:18634783; IPI with tom1 PMID:19054384
- ChLim: enables, IPI with rab21 PMID:15962002; IPI with limF PMID:15962002
- clc: enables, IPI with apm3 PMID:18634783; IPI with apm3 PMID:9425628
- clmA (ANTH domain-containing protein): enables, IPI with vti1A PMID:12175335
- cnrF: enables, IPI with p2xA PMID:24335649
- cnrK: enables, IPI with atg8 PMID:26246495
- corA: enables, IPI with DDB_G0272486 PMID:23915312; IPI with rac1A PMID:24347642; IPI with rac1B PMID:24347642; IPI with racC PMID:24347642; 6 more
- cotA: enables, IPI with cotB PMID:8662961
- cotB: enables, IPI with cotA PMID:8662961; IPI with pspB PMID:8662961
- cotC (spore coat protein SP60): enables, IPI with pspB PMID:8662961
- cotE: enables, IPI with pspB PMID:10564654; IPI with pspB PMID:17416892
- cox1/2: enables, IPI with dictyBase:DDB0001984 PMID:15653432
- crtA: enables, IPI with atg8 PMID:26246495
- CSN1: enables, IPI with CSN2 PMID:16781008
- CSN2: enables, IPI with CSN6 PMID:16781008; IPI with CSN3 PMID:16781008; IPI with CSN2 PMID:16781008; IPI with CSN1 PMID:16781008; 1 more
- CSN3: enables, IPI with CSN2 PMID:16781008
- CSN4: enables, IPI with CSN5 PMID:16781008
- CSN5: enables, IPI with carC PMID:16781008; IPI with CSN4 PMID:16781008; IPI with CSN8 PMID:16781008
- CSN6: enables, IPI with CSN2 PMID:16781008
- CSN7: enables, IPI with CSN2 PMID:16781008
- CSN8: enables, IPI with CSN5 PMID:16781008
- ctsD: enables, IPI with DDB_G0272192 PMID:32087303
- ctxA: enables, IPI with rgaA PMID:11447112; IPI with ctxB PMID:11447112; IPI with rapgap1 PMID:18039932; IPI with gapA PMID:21085675; 8 more
- ctxB: enables, IPI with ctxA PMID:11447112; IPI with gapA PMID:20375144; IPI with rgaA (part of epithelium-like organization) PMID:22902739; IPI with DDB_G0294557 PMID:24807902
- culE: enables, IPI with fpaA, UniProtKB:Q557E4 PMID:25341530; IPI with DDB_G0292312 PMID:25341530; IPI with rbx1 PMID:25341530; IPI with nedd8 PMID:25341530
- cypE: enables, IPI with snwA PMID:11690648
- DAip1: enables, IPI with UniProtKB:P45592 PMID:20668166
- darA: enables, IPI with racC PMID:9802899; IPI with racE PMID:9802899
- Dd5P4: enables, IPI with DDB_G0275301 PMID:31216233; IPI with gxcU PMID:31216233; IPI with DDB_G0280015 PMID:31216233
- DDB_G0269162: enables, IPI with DDB_G0288287 PMID:26246495; IPI with atg1 PMID:26246495
- DDB_G0269284: enables, IPI with sun1 PMID:27997579; IPI with prp19 PMID:27997579
- DDB_G0269426: enables, IPI with drnB PMID:27272207
- DDB_G0269874: enables, IPI with fttB PMID:32818671
- DDB_G0269934: enables, IPI with racH PMID:32531280; IPI with racG PMID:32531280
- DDB_G0270098: enables, IPI with atg8 PMID:26246495
- DDB_G0271014: enables, IPI with set1 PMID:20188556
- DDB_G0271086: enables, IPI with gpbA PMID:27044073
- DDB_G0271676: enables, IPI with DDB_G0292878 PMID:19409937
- DDB_G0271754: enables, IPI with set1 PMID:20188556
- DDB_G0271812: enables, IPI with racC PMID:37010470; IPI with gxcM PMID:37010470; IPI with wasA PMID:37010470
- DDB_G0271880: enables, IPI with DDB_G0272949 PMID:32116088
- DDB_G0272192: enables, IPI with ctsD PMID:32087303
- DDB_G0272486: enables, IPI with corA PMID:23915312; IPI with psmA4 PMID:23915312
- DDB_G0272600: enables, IPI with DDB_G0283369 PMID:39059394; IPI with DDB_G0279509 PMID:39059394; IPI with DDB_G0275889 PMID:39059394
- DDB_G0272811: enables, IPI with rac1B PMID:23791739; IPI with racB PMID:23791739; IPI with racC PMID:23791739
- DDB_G0272949: enables, IPI with DDB_G0271880 PMID:32116088
- DDB_G0273951: enables, IPI with DDB_G0283369 PMID:39059394; IPI with DDB_G0279509 PMID:39059394; IPI with DDB_G0275889 PMID:39059394
- DDB_G0275301: enables, IPI with Dd5P4 PMID:31216233
- DDB_G0275459: enables, IPI with dictyBase:DDB0001984 PMID:15653432
- DDB_G0275495: enables, IPI with DDB_G0292142 PMID:28104305; IPI with DDB_G0283111 PMID:28104305; IPI with DDB_G0282851 PMID:29690637
- DDB_G0275795: enables, IPI with rab7A PMID:35379834; IPI with rab32D PMID:35379834; IPI with rab32A PMID:35379834; IPI with DDB_G0282575 PMID:35379834
- DDB_G0275889: enables, IPI with rab7B PMID:39059394; IPI with DDB_G0283369 PMID:39059394; IPI with DDB_G0279509 PMID:39059394; IPI with UniProtKB:Q556N8 PMID:39059394
- DDB_G0276057: enables, IPI with cdcD PMID:32879008
- DDB_G0276091: enables, IPI with DDB_G0287823 PMID:20457612
- DDB_G0276221: enables, IPI with acpA PMID:23369714
- DDB_G0277075: enables, IPI with repE PMID:21193547
- DDB_G0277777: enables, IPI with talB PMID:35186938
- DDB_G0278809: enables, IPI with DDB_G0282851 PMID:29690637
- DDB_G0278895: enables, IPI with DDB_G0287823 PMID:20457612
- DDB_G0278945: enables, IPI with set1 PMID:20188556
- DDB_G0279231: enables, IPI with DDB_G0284679 PMID:26036668; IPI with DDB_G0281991 PMID:26036668
- DDB_G0279285 (UBX domain-containing protein): enables, IPI with cdcD PMID:27132113; IPI with glnA3 PMID:34631722
- DDB_G0279509: enables, IPI with DDB_G0283369 PMID:39059394; IPI with DDB_G0275889 PMID:39059394; IPI with UniProtKB:Q556N8 PMID:39059394
- DDB_G0279653: enables, IPI with fttB PMID:32818671
- DDB_G0279871: enables, IPI with DDB_G0288287 PMID:26246495
- DDB_G0280015: enables, IPI with Dd5P4 PMID:31216233
- DDB_G0281499: enables, IPI with cyrA PMID:22588127
- DDB_G0281809 (RapGAP/RanGAP domain-containing protein): enables, IPI with rasD PMID:38888895; IPI with rasG PMID:38888895; IPI with rasB PMID:38888895; IPI with DDB_G0284825 PMID:38888895
- DDB_G0281891: enables, IPI with gpaB PMID:24349132; IPI with gpaI PMID:24349132
- DDB_G0281991: enables, IPI with DDB_G0284679 PMID:26036668; IPI with DDB_G0279231 PMID:26036668
- DDB_G0282233: enables, IPI with dymA PMID:27170354
- DDB_G0282575: enables, IPI with DDB_G0275795 PMID:35379834; IPI with rab5B PMID:35379834; IPI with rab5A PMID:35379834; IPI with rabJ PMID:35379834
- DDB_G0282851: enables, IPI with DDB_G0293544 PMID:25607232; IPI with DDB_G0285313 PMID:29690637; IPI with DDB_G0283111 PMID:29690637; IPI with DDB_G0278809 PMID:29690637; 4 more
- DDB_G0283111: enables, IPI with DDB_G0292142 PMID:28104305; IPI with DDB_G0275495 PMID:28104305; IPI with DDB_G0282851 PMID:29690637
- DDB_G0283369: enables, IPI with DDB_G0279509 PMID:39059394; IPI with DDB_G0275889 PMID:39059394; IPI with UniProtKB:Q556N8 PMID:39059394
- DDB_G0284167: enables, IPI with rgaA PMID:41332277
- DDB_G0284657: enables, IPI with fttB PMID:32818671
- DDB_G0284679: enables, IPI with DDB_G0281991 PMID:26036668; IPI with DDB_G0279231 PMID:26036668
- DDB_G0284825: enables, IPI with rasD PMID:38888895; IPI with rasG PMID:38888895; IPI with rasB PMID:38888895; IPI with DDB_G0281809 PMID:38888895
- DDB_G0285313: enables, IPI with DDB_G0282851 PMID:29690637; IPI with DDB_G0282851 PMID:34572033
- DDB_G0286393 (hypothetical protein): enables, IPI with atg8 PMID:26246495
- DDB_G0286429 (hypothetical protein): enables, IPI with UniProtKB:Q54LT0 PMID:32258880
- DDB_G0287165: enables, IPI with DDB_G0293138 PMID:35298348; IPI with sun1 PMID:35298348
- DDB_G0287325: enables, IPI with tom1 PMID:19054384; IPI with UniProtKB:Q86KI1 PMID:22992464
- DDB_G0287823: enables, IPI with fttB PMID:20457612; IPI with DDB_G0278895 PMID:20457612; IPI with DDB_G0276091 PMID:20457612
- DDB_G0287875: enables, IPI with rasG PMID:40934557
- DDB_G0288287: enables, IPI with DDB_G0279871 PMID:26246495; IPI with DDB_G0269162 PMID:26246495
- DDB_G0288441: enables, IPI with ino1 PMID:26951199
- DDB_G0288977: enables, IPI with rasG PMID:30622175; IPI with rab5A PMID:38263885; IPI with rapA PMID:39789437
- DDB_G0289357: enables, IPI with atg8 PMID:26246495
- DDB_G0289429: enables, IPI with DDB_G0293138 PMID:26999214
- DDB_G0289563: enables, IPI with myoC PMID:21671662
- DDB_G0290333: enables, IPI with DDB_G0283855 PMID:28546289
- DDB_G0292142 (centrosomal protein 39 kDa): enables, IPI with DDB_G0283111 PMID:28104305; IPI with DDB_G0275495 PMID:28104305
- DDB_G0292312: enables, IPI with fpaA, UniProtKB:Q557E4 PMID:25341530
- DDB_G0292836: enables, IPI with dictyBase:DDB0001984 PMID:15653432
- DDB_G0292878: enables, IPI with DDB_G0271676 PMID:19409937
- DDB_G0293138: enables, IPI with DDB_G0289429 PMID:26999214; IPI with DDB_G0287165 PMID:35298348
- DDB_G0293544: enables, IPI with cap PMID:19692569; IPI with DDB_G0282851 PMID:25607232
- DDB_G0293920 (hypothetical protein): enables, IPI with scrA PMID:33978708; IPI with pirA PMID:33978708
- DDB_G0294557: enables, IPI with rgaA PMID:20375144; IPI with ctxA PMID:24807902; IPI with ctxB PMID:24807902
- DG1105: enables, IPI with gefA PMID:20493808; IPI with pppA PMID:20493808
- dhcA: enables, IPI with tubA PMID:15800059; IPI with lis1 PMID:15800059
- dimA (hypothetical protein): enables, IPI with dimB PMID:16410410
- dimB: enables, IPI with dimA PMID:16410410
- dlpA: enables, IPI with dlpB PMID:31357517
- dlpB: enables, IPI with dlpA PMID:31357517
- dnpep: enables, IPI with atg8 PMID:26246495
- docC: enables, IPI with elmoE PMID:22264729
- docD: enables, IPI with rac1A PMID:19037099; IPI with racC PMID:19037099; IPI with elmoA PMID:19037099
- drnB: enables, IPI with DDB_G0269426 PMID:27272207
- dscA-1: enables, IPI with gapA PMID:30559246; IPI with ctxA PMID:30559246; IPI with gapA PMID:36165849; IPI with mhcA PMID:36165849; 1 more
- dscA-2: enables, IPI with gapA PMID:30559246; IPI with ctxA PMID:30559246; IPI with gapA PMID:36165849; IPI with mhcA PMID:36165849; 1 more
- dstA: enables, IPI with drkA PMID:31002205
- dstC: enables, IPI with ptpC PMID:12220630; IPI with osbA PMID:12220630; IPI with ptpC PMID:18305004; IPI with pyk3 PMID:25143406
- dymA: enables, IPI with UniProtKB:Q557J6 PMID:20200225; IPI with DDB_G0282233 PMID:27170354
- dynD: enables, IPI with mtaA PMID:15186508
- dyrk1: enables, IPI with UniProtKB:P61962 PMID:27307198
- eb1: enables, IPI with mtaA PMID:12134070
- efaAI: enables, IPI with UniProtKB:P29445 PMID:15653432
- eftud1: enables, IPI with sbds PMID:21803848
- elmoA: enables, IPI with mhcA PMID:18854143; IPI with docD PMID:19037099

GO term: protein binding
Binding to a protein.
Identifier: GO:0005515
Synonyms: protein amino acid binding
Parent terms: is a binding
Child terms with annotated genes: SNARE binding (35); G-protein alpha-subunit binding (2); signaling receptor binding (10); calmodulin binding (22); profilin binding (13); beta-catenin binding (5); cytoskeletal protein binding (256); transcription factor binding (18); enzyme binding (212); protein domain specific binding (7); clathrin binding (9); cyclin binding (1); heat shock protein binding (28); translation initiation factor binding (9); G-protein beta-subunit binding (3); G-protein gamma-subunit binding (1); ubiquitin-like protein binding (25); copper-dependent protein binding (1); GTPase activating protein binding (2); co-receptor binding (3); histone binding (26); identical protein binding (49); phosphatidylinositol 3-kinase binding (4); transmembrane transporter binding (1); alpha-catenin binding (8); dynein light chain binding (1); dynein heavy chain binding (3); dynein intermediate chain binding (4); protein dimerization activity (57); calcium-dependent protein binding (6); cell adhesion molecule binding (2); protein kinase A binding (7); protein-folding chaperone binding (25); phosphoprotein binding (4); misfolded protein binding (4); dynein light intermediate chain binding (2); translation elongation factor binding (1); 14-3-3 protein binding (2); cullin family protein binding (14); modification-dependent protein binding (10)
